GO term: T cell secretory granule organization
Species: Gallus gallus
Database: Gene Ontology annotations
Description: A process that is carried out at the cellular level which results in the assembly, arrangement of constituent parts, or disassembly of a secretory granule in a T cell. A secretory granule is a small subcellular vesicle, surrounded by a membrane, that is formed from the Golgi apparatus and contains a highly concentrated protein destined for secretion.
Identifier: GO:0033371
Synonyms: T cell secretory granule organisation; T lymphocyte secretory granule organization; T-cell secretory granule organization; T-lymphocyte secretory granule organization
Parent terms: is a secretory granule organization
Child terms with annotated genes: protein localization to T cell secretory granule (1)
Aspect: biological process
Evidence codes: IEA electronic annotation

Genes annotated directly (1):
- A0A8V0ZRY6: involved in, IEA
